# abnormal female reproductive gland physiology

Organism: Mus musculus (genes given as human orthologs)
Source: Harmonizome dataset MPO Gene-Phenotype Associations
Set type: phenotype
Association: gene-phenotype associations from phenotyping studies of knockout mice
Measurement: association by various assays depending on phenotype

any functional anomaly of any sex gland that is part of the female reproductive system (Mammalian Phenotype Ontology, MP_0013326)

Genes (22):
- AHR (aryl hydrocarbon receptor)
- ARID4A (AT-rich interaction domain 4A)
- CHST8 (carbohydrate sulfotransferase 8)
- CYP19A1 (cytochrome P450 family 19 subfamily A member 1)
- CYP7B1 (cytochrome P450 family 7 subfamily B member 1)
- ESR1 (estrogen receptor 1)
- FANCA (FA complementation group A)
- FOXC1 (forkhead box C1)
- FSHR (follicle stimulating hormone receptor)
- GHR (growth hormone receptor)
- GNRH1 (gonadotropin releasing hormone 1)
- GSX1 (GS homeobox 1)
- HSF2 (heat shock transcription factor 2)
- INHA (inhibin subunit alpha)
- LHCGR (luteinizing hormone/choriogonadotropin receptor)
- MCM9 (minichromosome maintenance 9 homologous recombination repair factor)
- NOS3 (nitric oxide synthase 3)
- NPC1 (NPC intracellular cholesterol transporter 1)
- NR1H3 (nuclear receptor subfamily 1 group H member 3)
- PTGFR (prostaglandin F receptor)
- RSPO1 (R-spondin 1)
- ZGLP1 (zinc finger GATA like protein 1)

Link: http://www.informatics.jax.org/searches/Phat.cgi?id=MP:0013326
